Gene set: DNA-templated transcription, termination (GO:0006353)
Species: Caenorhabditis elegans
Database: WormEnrichr library Coexpression Predicted GO Biological Process 2018
Set type: genes predicted for the term from their co-expression with genes already linked to it

Genes (58):
- cic-1 (Cyclin-C)
- ung-1 (Uracil-DNA glycosylase)
- rfc-3 (Replication factor C subunit 3)
- cfim-1 (Cleavage and polyadenylation specificity factor subunit 5)
- lin-53 (putative histone-binding protein lin-53)
- set-1 (Histone-lysine N-methyltransferase set-1;SET domain-containing protein)
- rnp-3 (RRM domain-containing protein)
- gfl-1 (YEATS domain-containing protein)
- snfc-5 (SWI/SNF Subunit INI1 DNA binding domain-containing protein)
- mcm-7 (DNA replication licensing factor MCM7)
- sna-1 (Small Nuclear RNA (snRNA) Associated protein)
- mis-12 (uncharacterized protein)
- lin-54 (CRC domain-containing protein;Protein lin-54)
- cdk-4 (Cyclin-dependent kinase 4 homolog)
- mdt-31 (Mediator of RNA polymerase II transcription subunit 31)
- ztf-8 (C2H2-type domain-containing protein)
- lin-37 (uncharacterized protein)
- rfl-1 (NEDD8-activating enzyme E1 catalytic subunit)
- cdl-1 (Histone RNA hairpin-binding protein)
- efl-1 (E2F/DP family winged-helix DNA-binding domain-containing protein)
- dpff-1 (Zinc finger protein dpff-1)
- bir-1 (Chromosomal passenger complex protein bir-1)
- hpl-2 (Chromobox protein homolog hpl-2)
- tipn-1 (Protein TIPIN homolog)
- pen-2 (Gamma-secretase subunit pen-2)
- sorf-1 (Suppressor of organelle fusion 1)
- elof-1 (Transcription elongation factor 1 homolog)
- mdt-20 (Mediator of RNA polymerase II transcription subunit 20)
- crn-1 (Flap endonuclease 1)
- kbp-2 (Mediator of RNA polymerase II transcription subunit 21)
- hel-1 (Spliceosome RNA helicase DDX39B homolog)
- sam-4 (BLOC-1-related complex subunit 5)
- pold-2 (putative DNA polymerase delta small subunit)
- snrp-3 (U1 small nuclear ribonucleoprotein C)
- zen-4 (Kinesin-like protein)
- cdk-1 (Cyclin-dependent kinase 1)
- cyn-10 (Peptidyl-prolyl cis-trans isomerase 10)
- rnp-2 (RRM domain-containing protein)
- bud-31 (Protein BUD31 homolog)
- swan-1 (WD_REPEATS_REGION domain-containing protein)
- rsp-6 (putative splicing factor, arginine/serine-rich 6)
- pmlr-1 (FHA domain-containing protein)
- gut-2 (U6 snRNA-associated Sm-like protein LSm2)
- mdf-2 (HORMA domain-containing protein;Mitotic spindle assembly checkpoint protein MAD2A)
- rnp-4 (RNA-binding protein rnp-4)
- brc-1 (Breast cancer type 1 susceptibility protein homolog;RING-type E3 ubiquitin transferase BRCA1)
- phip-1 (Sex-regulated protein janus-B)
- dscc-1 (Sister chromatid cohesion protein DCC1)
- dpy-30 (Dosage compensation protein dpy-30)
- mrg-1 (Mortality factor related protein 1)
- apc-11 (Anaphase-promoting complex subunit 11)
- thk-1 (Thymidine kinase)
- rpa-2 (Replication protein A C-terminal domain-containing protein)
- pcn-1 (Proliferating cell nuclear antigen)
- lsm-1 (U6 snRNA-associated Sm-like protein LSm1)
- rpb-7 (DNA-directed RNA polymerase II subunit RPB7)
- memb-1 (Golgi SNAP receptor complex member 2 homolog memb-1)
- F22B5.10 (Calcium load-activated calcium channel homolog)
